Myasthenia gravis
Homo sapiens, miEAA, MNDR precursor

microRNAs (544):
hsa-let-7a-1, hsa-let-7a-2, hsa-let-7a-3, hsa-let-7b, hsa-let-7c, hsa-let-7d, hsa-let-7e, hsa-let-7f-1, hsa-let-7f-2, hsa-let-7g, hsa-let-7i, hsa-mir-1-1, hsa-mir-1-2, hsa-mir-100, hsa-mir-101-1, hsa-mir-101-2, hsa-mir-103a-1, hsa-mir-103a-2, hsa-mir-103b-1, hsa-mir-103b-2, hsa-mir-105-1, hsa-mir-105-2, hsa-mir-106a, hsa-mir-106b, hsa-mir-107,
hsa-mir-10a, hsa-mir-10b, hsa-mir-1179, hsa-mir-1180, hsa-mir-1181, hsa-mir-1183, hsa-mir-1202, hsa-mir-1207, hsa-mir-122, hsa-mir-1224, hsa-mir-1227, hsa-mir-1228, hsa-mir-1229, hsa-mir-1231, hsa-mir-1233-1, hsa-mir-1233-2, hsa-mir-1234, hsa-mir-1236, hsa-mir-124-1, hsa-mir-124-2, hsa-mir-124-3, hsa-mir-1245a, hsa-mir-1245b, hsa-mir-1246, hsa-mir-1247,
hsa-mir-1249, hsa-mir-1256, hsa-mir-1258, hsa-mir-125a, hsa-mir-125b-1, hsa-mir-125b-2, hsa-mir-126, hsa-mir-1260a, hsa-mir-1266, hsa-mir-127, hsa-mir-1271, hsa-mir-1273c, hsa-mir-1275, hsa-mir-128-1, hsa-mir-128-2, hsa-mir-1285-1, hsa-mir-1285-2, hsa-mir-1286, hsa-mir-1287, hsa-mir-129-1, hsa-mir-129-2, hsa-mir-1290, hsa-mir-1293, hsa-mir-1296, hsa-mir-1297,
hsa-mir-1299, hsa-mir-1301, hsa-mir-1302-1, hsa-mir-1302-2, hsa-mir-1302-3, hsa-mir-1302-4, hsa-mir-1302-5, hsa-mir-1302-6, hsa-mir-1302-7, hsa-mir-1302-8, hsa-mir-1303, hsa-mir-1305, hsa-mir-130a, hsa-mir-130b, hsa-mir-132, hsa-mir-1322, hsa-mir-1323, hsa-mir-133a-1, hsa-mir-133a-2, hsa-mir-133b, hsa-mir-134, hsa-mir-135a-1, hsa-mir-135a-2, hsa-mir-135b, hsa-mir-136,
hsa-mir-138-1, hsa-mir-138-2, hsa-mir-139, hsa-mir-140, hsa-mir-141, hsa-mir-142, hsa-mir-143, hsa-mir-144, hsa-mir-145, hsa-mir-1469, hsa-mir-146a, hsa-mir-146b, hsa-mir-1471, hsa-mir-147a, hsa-mir-147b, hsa-mir-148a, hsa-mir-148b, hsa-mir-149, hsa-mir-150, hsa-mir-151a, hsa-mir-151b, hsa-mir-152, hsa-mir-153-1, hsa-mir-153-2, hsa-mir-154,
hsa-mir-155, hsa-mir-15a, hsa-mir-15b, hsa-mir-16-1, hsa-mir-16-2, hsa-mir-17, hsa-mir-181a-1, hsa-mir-181a-2, hsa-mir-181b-1, hsa-mir-181b-2, hsa-mir-181c, hsa-mir-181d, hsa-mir-182, hsa-mir-1827, hsa-mir-183, hsa-mir-185, hsa-mir-186, hsa-mir-187, hsa-mir-188, hsa-mir-18a, hsa-mir-18b, hsa-mir-1909, hsa-mir-190a, hsa-mir-190b, hsa-mir-191,
hsa-mir-1915, hsa-mir-192, hsa-mir-193a, hsa-mir-193b, hsa-mir-194-1, hsa-mir-194-2, hsa-mir-195, hsa-mir-196a-1, hsa-mir-196a-2, hsa-mir-196b, hsa-mir-197, hsa-mir-198, hsa-mir-199a-1, hsa-mir-199a-2, hsa-mir-199b, hsa-mir-19a, hsa-mir-19b-1, hsa-mir-19b-2, hsa-mir-200a, hsa-mir-200b, hsa-mir-200c, hsa-mir-202, hsa-mir-204, hsa-mir-205, hsa-mir-208a,
hsa-mir-208b, hsa-mir-20a, hsa-mir-20b, hsa-mir-21, hsa-mir-210, hsa-mir-211, hsa-mir-2110, hsa-mir-212, hsa-mir-214, hsa-mir-215, hsa-mir-216a, hsa-mir-216b, hsa-mir-217, hsa-mir-218-1, hsa-mir-218-2, hsa-mir-22, hsa-mir-221, hsa-mir-222, hsa-mir-223, hsa-mir-224, hsa-mir-2355, hsa-mir-23a, hsa-mir-23b, hsa-mir-24-1, hsa-mir-24-2,
hsa-mir-25, hsa-mir-26a-1, hsa-mir-26a-2, hsa-mir-26b, hsa-mir-27a, hsa-mir-27b, hsa-mir-28, hsa-mir-2861, hsa-mir-296, hsa-mir-297, hsa-mir-298, hsa-mir-299, hsa-mir-29a, hsa-mir-29b-1, hsa-mir-29b-2, hsa-mir-29c, hsa-mir-300, hsa-mir-301a, hsa-mir-301b, hsa-mir-302a, hsa-mir-302b, hsa-mir-302c, hsa-mir-302d, hsa-mir-302e, hsa-mir-302f,
hsa-mir-30a, hsa-mir-30b, hsa-mir-30c-1, hsa-mir-30c-2, hsa-mir-30d, hsa-mir-30e, hsa-mir-31, hsa-mir-3130-1, hsa-mir-3130-2, hsa-mir-3148, hsa-mir-3151, hsa-mir-3163, hsa-mir-3179-1, hsa-mir-3179-2, hsa-mir-3179-3, hsa-mir-3186, hsa-mir-3196, hsa-mir-32, hsa-mir-320a, hsa-mir-320b-1, hsa-mir-320b-2, hsa-mir-320c-1, hsa-mir-320c-2, hsa-mir-320d-1, hsa-mir-320d-2,
hsa-mir-320e, hsa-mir-323a, hsa-mir-323b, hsa-mir-324, hsa-mir-325, hsa-mir-326, hsa-mir-328, hsa-mir-329-1, hsa-mir-329-2, hsa-mir-330, hsa-mir-331, hsa-mir-335, hsa-mir-337, hsa-mir-338, hsa-mir-339, hsa-mir-33a, hsa-mir-33b, hsa-mir-340, hsa-mir-342, hsa-mir-345, hsa-mir-346, hsa-mir-34a, hsa-mir-34b, hsa-mir-34c, hsa-mir-361,
hsa-mir-362, hsa-mir-363, hsa-mir-365a, hsa-mir-365b, hsa-mir-367, hsa-mir-369, hsa-mir-370, hsa-mir-371a, hsa-mir-372, hsa-mir-373, hsa-mir-374a, hsa-mir-374b, hsa-mir-375, hsa-mir-376a-1, hsa-mir-376a-2, hsa-mir-376b, hsa-mir-376c, hsa-mir-377, hsa-mir-378a, hsa-mir-378b, hsa-mir-378c, hsa-mir-378d-1, hsa-mir-378d-2, hsa-mir-378e, hsa-mir-378f,
hsa-mir-378g, hsa-mir-378h, hsa-mir-378i, hsa-mir-379, hsa-mir-381, hsa-mir-382, hsa-mir-383, hsa-mir-384, hsa-mir-3940, hsa-mir-409, hsa-mir-410, hsa-mir-411, hsa-mir-421, hsa-mir-422a, hsa-mir-423, hsa-mir-424, hsa-mir-425, hsa-mir-4257, hsa-mir-429, hsa-mir-4306, hsa-mir-431, hsa-mir-432, hsa-mir-433, hsa-mir-448, hsa-mir-449a,
hsa-mir-449b, hsa-mir-449c, hsa-mir-450a-1, hsa-mir-450a-2, hsa-mir-450b, hsa-mir-451a, hsa-mir-451b, hsa-mir-452, hsa-mir-454, hsa-mir-455, hsa-mir-483, hsa-mir-484, hsa-mir-485, hsa-mir-487a, hsa-mir-487b, hsa-mir-488, hsa-mir-489, hsa-mir-490, hsa-mir-491, hsa-mir-492, hsa-mir-493, hsa-mir-494, hsa-mir-495, hsa-mir-497, hsa-mir-498,
hsa-mir-499a, hsa-mir-499b, hsa-mir-500a, hsa-mir-500b, hsa-mir-501, hsa-mir-502, hsa-mir-503, hsa-mir-504, hsa-mir-505, hsa-mir-506, hsa-mir-507, hsa-mir-508, hsa-mir-509-1, hsa-mir-509-2, hsa-mir-509-3, hsa-mir-510, hsa-mir-511, hsa-mir-512-1, hsa-mir-512-2, hsa-mir-513a-1, hsa-mir-513a-2, hsa-mir-513b, hsa-mir-513c, hsa-mir-514a-1, hsa-mir-514a-2,
hsa-mir-514a-3, hsa-mir-515-1, hsa-mir-515-2, hsa-mir-516a-1, hsa-mir-516a-2, hsa-mir-516b-1, hsa-mir-516b-2, hsa-mir-517a, hsa-mir-517c, hsa-mir-518a-1, hsa-mir-518a-2, hsa-mir-518b, hsa-mir-518c, hsa-mir-518e, hsa-mir-518f, hsa-mir-519a-1, hsa-mir-519a-2, hsa-mir-519b, hsa-mir-519c, hsa-mir-519d, hsa-mir-519e, hsa-mir-520a, hsa-mir-520b, hsa-mir-520c, hsa-mir-520d,
hsa-mir-520e, hsa-mir-520f, hsa-mir-520g, hsa-mir-520h, hsa-mir-521-1, hsa-mir-521-2, hsa-mir-522, hsa-mir-523, hsa-mir-524, hsa-mir-525, hsa-mir-526a-1, hsa-mir-526a-2, hsa-mir-526b, hsa-mir-527, hsa-mir-532, hsa-mir-539, hsa-mir-542, hsa-mir-544a, hsa-mir-544b, hsa-mir-545, hsa-mir-548a-1, hsa-mir-548a-2, hsa-mir-548a-3, hsa-mir-548b, hsa-mir-548c,
hsa-mir-548d-1, hsa-mir-548d-2, hsa-mir-550a-1, hsa-mir-550a-2, hsa-mir-550a-3, hsa-mir-550b-1, hsa-mir-550b-2, hsa-mir-551a, hsa-mir-552, hsa-mir-557, hsa-mir-561, hsa-mir-564, hsa-mir-567, hsa-mir-569, hsa-mir-570, hsa-mir-571, hsa-mir-572, hsa-mir-574, hsa-mir-575, hsa-mir-577, hsa-mir-582, hsa-mir-583, hsa-mir-584, hsa-mir-589, hsa-mir-590,
hsa-mir-591, hsa-mir-592, hsa-mir-593, hsa-mir-595, hsa-mir-596, hsa-mir-598, hsa-mir-599, hsa-mir-600, hsa-mir-601, hsa-mir-602, hsa-mir-603, hsa-mir-605, hsa-mir-608, hsa-mir-610, hsa-mir-611, hsa-mir-612, hsa-mir-614, hsa-mir-615, hsa-mir-616, hsa-mir-617, hsa-mir-619, hsa-mir-621, hsa-mir-622, hsa-mir-624, hsa-mir-625,
hsa-mir-627, hsa-mir-628, hsa-mir-629, hsa-mir-630, hsa-mir-632, hsa-mir-633, hsa-mir-635, hsa-mir-636, hsa-mir-637, hsa-mir-638, hsa-mir-640, hsa-mir-641, hsa-mir-642a, hsa-mir-642b, hsa-mir-646, hsa-mir-647, hsa-mir-648, hsa-mir-650, hsa-mir-652, hsa-mir-654, hsa-mir-655, hsa-mir-657, hsa-mir-658, hsa-mir-659, hsa-mir-660,
hsa-mir-661, hsa-mir-662, hsa-mir-663a, hsa-mir-663b, hsa-mir-668, hsa-mir-671, hsa-mir-675, hsa-mir-7-1, hsa-mir-7-2, hsa-mir-7-3, hsa-mir-708, hsa-mir-711, hsa-mir-718, hsa-mir-744, hsa-mir-758, hsa-mir-760, hsa-mir-765, hsa-mir-766, hsa-mir-767, hsa-mir-769, hsa-mir-873, hsa-mir-874, hsa-mir-885, hsa-mir-9-1, hsa-mir-9-2,
hsa-mir-9-3, hsa-mir-922, hsa-mir-92a-1, hsa-mir-92a-2, hsa-mir-92b, hsa-mir-93, hsa-mir-933, hsa-mir-935, hsa-mir-938, hsa-mir-941-1, hsa-mir-941-3, hsa-mir-941-4, hsa-mir-942, hsa-mir-944, hsa-mir-95, hsa-mir-96, hsa-mir-98, hsa-mir-99a, hsa-mir-99b
